# TCF23 (transcription factor 23)

Organism: Homo sapiens
Source: ChEA3 tissue library, brain
Content: genes co-expressed with the factor in samples of this tissue

Co-expressed genes (300):
NIBAN3, GALR1, GGT6, RDH16, TNFRSF9, PDE6A, F2RL3, CTCFL, LDHAL6CP, SLFN12L, IKZF3, TMEM236, RP11-307A17.2, SLC30A2, HCAR1, PKD1L2, HTN1, ANKRD10, PRRG4, OLA1P3, ANKLE1, AMD1P4, KCNA7, PARP15, KIR3DX1,
KCNK6, RP11-153M7.3, RP5-1000K24.2, LINC02898, AL365202.1, NANOG, RP11-386I23.1, CTD-2554C21.2, IL12RB1, RP11-568K15.1, SLC5A1, EPPIN, ZC3H11D, ZNF286A, TECRL, ALPK1, CLLU1, SACK1F, TCAF2, SPN, LRRC74B, ARHGAP15, AP002962.1, TRA2A, TOGARAM2,
ADH4, FCAR, C1orf56, MCOLN3, RP1-76C18.1, FBXO48, GTF2IP7, SLC25A45, ACSM2A, LY9, PTPN7, COLEC11, ZNF969P, POTEC, SHISAL2A, RP11-749H20.3, RP4-635E18.9, SPATA6L, TPH2, SRSF6, CCL28, USHBP1, GADL1, CIROZ, PLIN5,
CFAP69, SLC22A25, CYSLTR2, CASP14, MYOM3, EFCAB3, HSD17B2, SEC14L6, IYD, GCSAML, C4orf36, DYNAP, KLRD1, AKR1B15, ADGRE2, UGT2A1, RP11-286N22.8, ATP8B3, CYP4F8, KCNE4, TMEM154, NUGGC, CYSLTR1, NXNL2, MDM4,
ARID2, NECTIN4, DAAM1, NCMAP, CABP4, NHSL1, HTRA4, CRX, RP11-455G16.1, HERC2P8, HERC2P5, UGT1A1, CTD-2206N4.4, SIGLEC10, RNF125, CA5A, CNOT9, EYS, LYL1, FOXL2NB, CSNK1A1, TOR1AIP2, ASB4, DELEC1, PTGIR,
CASP10, ACSM2B, TRIM72, RP11-460G11.2, C5AR2, REXO1L1P, MTND4P30, PABPC1P11, CA5B, CATSPERB, DUOX2, HTN3, PTBP2, CTC-281F24.3, TRIM73, CASP2, MEIOC, KLRK1, DNAJB7, ZNF286B, CCDC38, RP11-484L7.2, MRLN, OCLN, STRN3,
OTUD6A, RP11-515E23.1, TSPAN10, SLC9A4, CFAP107, MOGAT3, NCKAP1L, GSTO2, LILRA2, TLCD2, GSG1, POU5F2, ITK, INTS6, SIGLEC11, CPN2, ZNF665, MARCKSL1P2, GFI1B, RP11-15G8.1, CCDC122, FCN1, TEX35, SH2D3A, MCOLN2,
ZNF716, C6orf132, RP11-229P13.2, CCDC169, SNX29P2, ADGRF1, CRACR2A, MR1, C4BPB, GABPB2, SOX11, ZNF674, INSL6, CYP1A2, PCDHA4, GBP4, FYB2, TRAPPC3L, RP11-10O17.1, ACKR2, PPP5D1P, IAH1, SLC14A2, MYCBPAP, MOCOS,
SULT2A1, CNKSR3, ETNK1, PIGR, MTPAP, TLK1, HELB, MEFV, RP11-74M13.4, DPYSL2, PLA2G4D, ZNF793, EIF4E, RP11-762H8.2, SERPINA10, VNN3P, LRRC57, DENND2C, LSM12, PINLYP, AC156455.2, PAN3, NUDT19, C2orf81, ZNF562,
NLRP12, MMS22L, ZC3H12D, TSLIG3C, GSDMA, AC008072.1, CHP2, ACOXL, G6PC1, XKR5, TMEM33, PATE4, OR7D2, DCLRE1C, SLC34A2, ZBTB8B, ACTR3C, ANAPC15, AP006285.1, AP006285.2, KCNE1, NPFFR1, CLEC7A, RP11-44F14.1, ATP6V0D2,
ATP10B, SCIN, SYNE3, ZNF557, CLEC4C, CLNK, OR4A14P, SCART1, STMND1, HYAL4, RP11-169L17.3, ST8SIA6, CLN5, TMEM40, LCLAT1, OPHN1, AICDA, MZB1, TMEM212, FAM76A, RP11-646I6.3, CYP4F11, MDS2, RASEF, MYLK3,
TRIM38, KLHL33, SRSF3, TMPRSS4, PROSER3, SPIB, PCBD2, GIPR, LECT2, CDKL1, FMO5, KLHL6, WTAP, SDR42E1, IGDCC4, TNFAIP8, MIA2, CCDC200, ARL17B, SOX4, TMEM182, L2HGDH, SFTPB, TPTE2P2, TMEM78
